Organism: Homo sapiens
Source: MSigDB 2026.2.Hs, positional gene sets

Members (92):
- ABCB5 (ATP binding cassette subfamily B member 5)
- AGMO (alkylglycerol monooxygenase)
- AGR2 (anterior gradient 2, protein disulphide isomerase family member)
- AGR3 (anterior gradient 3, protein disulphide isomerase family member)
- AHR (aryl hydrocarbon receptor)
- ANKMY2 (ankyrin repeat and MYND domain containing 2)
- ARL4A (ARF like GTPase 4A)
- BRWD1P3 (bromodomain and WD repeat domain containing 1 pseudogene 3)
- BZW2 (basic leucine zipper and W2 domains 2)
- C7orf78 (chromosome 7 open reading frame 78)
- CCNB2P1 (cyclin B2 pseudogene 1)
- COL28A1 (collagen type XXVIII alpha 1 chain)
- COXFA4 (cytochrome c oxidase associated subunit FA4)
- CPAMD8P1 (CPAMD8 pseudogene 1)
- CRPPA (CDP-L-ribitol pyrophosphorylase A)
- CRPPA-AS1 (CRPPA antisense RNA 1)
- DGKB (diacylglycerol kinase beta)
- EEF1A1P26 (eukaryotic translation elongation factor 1 alpha 1 pseudogene 26)
- EEF1A1P27 (eukaryotic translation elongation factor 1 alpha 1 pseudogene 27)
- ENSG00000199470
- ENSG00000200753
- ENSG00000225606
- ENSG00000226097
- ENSG00000234710
- ENSG00000237773
- ENSG00000272537
- ETV1 (ETS variant transcription factor 1)
- FERD3L (Fer3 like bHLH transcription factor)
- GAPDHP68 (glyceraldehyde 3 phosphate dehydrogenase pseudogene 68)
- GIRGL (glutamine insufficiency regulator of glutaminase lncRNA)
- GLCCI1 (glucocorticoid induced 1)
- GLCCI1-DT (GLCCI1 divergent transcript)
- GTF3AP5 (general transcription factor IIIA pseudogene 5)
- HDAC9 (histone deacetylase 9)
- HDAC9-AS1 (HDAC9 antisense RNA 1)
- HSPA8P8 (heat shock protein family A (Hsp70) member 8 pseudogene 8)
- ICA1 (islet cell autoantigen 1)
- ICA1-AS1 (ICA1 antisense RNA 1)
- ITGB8 (integrin subunit beta 8)
- ITGB8-AS1 (ITGB8 antisense RNA 1)
- LINC01162 (long independently transcribed non-coding RNA 1162)
- LINC02587 (long independently transcribed non-coding RNA 2587)
- LINC02888 (long independently transcribed non-coding RNA 2888)
- LINC02889 (long independently transcribed non-coding RNA 2889)
- LINC03016 (long independently transcribed non-coding RNA 3016)
- LRRC72 (leucine rich repeat containing 72)
- MACC1 (MET transcriptional regulator MACC1)
- MACC1-AS1 (MACC1 antisense RNA 1)
- MACC1-OT1 (MACC1 3' UTR overlapping transcript 1)
- MEOX2 (mesenchyme homeobox 2)
- MEOX2-AS2 (MEOX2 antisense RNA 2)
- MGC4859 (uncharacterized LOC79150)
- MIOS (meiosis regulator for oocyte development)
- MIOS-DT (MIOS divergent transcript)
- MIR1302-6 (microRNA 1302-6)
- MIR3146 (microRNA 3146)
- MRM3P2 (MRM3 pseudogene 2)
- NPM1P11 (nucleophosmin 1 pseudogene 11)
- NPM1P13 (nucleophosmin 1 pseudogene 13)
- NXPH1 (neurexophilin 1)
- PER3P1 (PER3 pseudogene 1)
- PHF14 (PHD finger protein 14)
- POLR1F (RNA polymerase I subunit F)
- PRPS1L1 (phosphoribosyl pyrophosphate synthetase 1 like 1)
- RAD17P1 (RAD17 pseudogene 1)
- RBMX2P4 (RBMX2 pseudogene 4)
- RN7SKP228 (RN7SK pseudogene 228)
- RN7SKP266 (RN7SK pseudogene 266)
- RNU6-534P (RNA, U6 small nuclear 534, pseudogene)
- RPA3 (replication protein A3)
- RPL21P75 (ribosomal protein L21 pseudogene 75)
- RPL23AP52 (ribosomal protein L23a pseudogene 52)
- RPL23P8 (ribosomal protein L23 pseudogene 8)
- RPL36AP26 (ribosomal protein L36a pseudogene 26)
- RPL36AP29 (ribosomal protein L36a pseudogene 29)
- RPL6P21 (ribosomal protein L6 pseudogene 21)
- RPS26P30 (ribosomal protein S26 pseudogene 30)
- SCIN (scinderin)
- SNX13 (sorting nexin 13)
- SOSTDC1 (sclerostin domain containing 1)
- SP8 (Sp8 transcription factor)
- SSBL5P (small RNA binding exonuclease protection factor La like 5, pseudogene)
- TAS2R2 (taste 2 receptor member 2 (gene/pseudogene))
- THRAP3P3 (THRAP3 pseudogene 3)
- THSD7A (thrombospondin type 1 domain containing 7A)
- TMEM106B (transmembrane protein 106B)
- TMEM196 (transmembrane protein 196)
- TSPAN13 (tetraspanin 13)
- TWIST1 (twist family bHLH transcription factor 1)
- U3
- UMAD1 (UBAP1-MVB12-associated (UMA) domain containing 1)
- VWDE (von Willebrand factor D and EGF domains)

Gene set: chr7p21
Ensembl 116 genes in cytogenetic band chr7p21
Exact source: Ensembl 116 human gene annotation on the GRCh38.p14 reference chromosomes only.
